# Rho GTPase binding (GO:0017048)

Organism: Caenorhabditis elegans
Source: WormEnrichr library GO Molecular Function AutoRIF
Set type: genes linked to the term through PubMed papers that mention both

Genes (105):
- ajm-1 (Apical junction molecule;Apical junction molecule ajm-1)
- arf-1 (ADP-ribosylation factor 1-like 2)
- arx-3 (Actin-related protein 2/3 complex subunit)
- arx-5 (putative actin-related protein 2/3 complex subunit 3)
- bar-1 (Beta-catenin/armadillo-related protein 1)
- C56E6.2 (Ras-related protein Rab-21)
- cam-1 (Tyrosine-protein kinase receptor cam-1)
- cdc-42 (Cell division control protein 42 homolog)
- ced-10 (Ras-related protein ced-10)
- cha-1 (Choline O-acetyltransferase)
- che-14 (SSD domain-containing protein)
- chin-1 (Chimerin 2)
- chw-1 (CHp/Wrch Rho-like protein homolog)
- crp-1 (Cdc-42 Related Protein)
- cyk-1 (WAPL domain-containing protein)
- cyk-4 (Rac GTPase-activating protein 1)
- dapk-1 (Death-associated protein kinase dapk-1;non-specific serine/threonine protein kinase)
- dat-1 (Sodium-dependent dopamine transporter)
- dgk-1 (Diacylglycerol kinase)
- dop-1 (Dopamine receptor 1)
- dop-3 (Dopamine receptor 3)
- ect-2 (Protein ECT2)
- egl-10 (Regulator of G-protein signaling egl-10)
- egl-30 (Guanine nucleotide-binding protein subunit alpha)
- egl-8 (1-phosphatidylinositol 4,5-bisphosphate phosphodiesterase;1-phosphatidylinositol 4,5-bisphosphate phosphodiesterase beta egl-8;Phosphoinositide phospholipase C)
- evl-20 (ADP-ribosylation factor-like protein 2)
- exc-5 (DH domain-containing protein)
- exc-6 (Excretory canal abnormal protein 6)
- F46C5.9 (WD_REPEATS_REGION domain-containing protein)
- fem-2 (Protein phosphatase fem-2)
- gar-2 (G-protein coupled receptors family 1 profile domain-containing protein;Muscarinic acetylcholine receptor gar-2)
- gar-3 (Muscarinic acetylcholine receptor gar-3)
- gon-2 (LSDAT_euk domain-containing protein;Transient receptor potential channel)
- gpa-12 (Guanine nucleotide-binding protein alpha-12 subunit)
- grk-2 (G protein-coupled receptor kinase 2)
- gsa-1 (Guanine nucleotide-binding protein G(s) subunit alpha)
- gsk-3 (Glycogen synthase kinase-3)
- gtl-2 (LSDAT_euk domain-containing protein)
- ifb-2 (Intermediate filament protein ifb-2)
- ina-1 (Integrin alpha ina-1)
- inft-2 (FH2 domain-containing protein)
- kin-18 (Serine/threonine-protein kinase SULU)
- let-502 (Rho-associated protein kinase let-502)
- let-60 (Ras protein let-60)
- lin-17 (Frizzled-4)
- lin-18 (Inactive tyrosine-protein kinase RYK)
- lin-44 (Abnormal cell lineage protein 44)
- lin-45 (Raf homolog serine/threonine-protein kinase)
- max-2 (Serine/threonine-protein kinase max-2;non-specific serine/threonine protein kinase)
- mcu-1 (Calcium uniporter protein, mitochondrial)
- mel-11 (cGMP-dependent protein kinase interacting domain-containing protein)
- mig-2 (Ras-related C3 botulinum toxin substrate 1;Signal recognition particle protein)
- mig-5 (Segment polarity protein dishevelled homolog mig-5)
- mlc-4 (Myosin regulatory light chain)
- mlt-2 (ANK_REP_REGION domain-containing protein)
- mlt-3 (SAM domain-containing protein)
- mlt-4 (ANK_REP_REGION domain-containing protein)
- mpz-1 (PDZ domain-containing protein)
- mrck-1 (Serine/threonine-protein kinase mrck-1;non-specific serine/threonine protein kinase)
- nab-1 (Neurabin-1)
- nca-2 (Ion transport domain-containing protein)
- nekl-2 (Serine/threonine-protein kinase nekl-2)
- nekl-3 (Serine/threonine-protein kinase nekl-3)
- nmy-2 (Myosin-11)
- osg-1 (Rho guanine nucleotide exchange factor osg-1)
- pak-1 (Serine/threonine-protein kinase pak-1)
- par-3 (PDZ domain-containing protein;Partitioning defective protein 3)
- par-5 (14-3-3 domain-containing protein;14-3-3-like protein 1)
- pept-1 (Peptide transporter family 1)
- plx-1 (Sema domain-containing protein)
- pop-1 (Protein pop-1)
- pry-1 (Axin-like protein pry-1)
- rab-3 (Ras-related protein Rab-3)
- rab-5 (small monomeric GTPase)
- rac-2 (Ras-related protein rac-2)
- rga-2 (Rho GTPase-activating protein 20)
- rhgf-1 (Guanine nucleotide exchange factor)
- rhgf-2 (DH domain-containing protein)
- rho-1 (Ras-like GTP-binding protein rhoA)
- rin-1 (Protein kinase domain-containing protein;Protein sprint;Rab-GAP TBC domain-containing protein;SH2 domain-containing protein;TLDc domain-containing protein;VPS9 domain-containing protein)
- sid-3 (Tyrosine-protein kinase sid-3)
- snt-1 (C2 domain-containing protein;Synaptotagmin-1)
- spv-1 (F-BAR domain-containing protein;Spermathecal Physiology Variant)
- srgp-1 (Rho-GAP domain-containing protein)
- syd-1 (Rho GTPase-activating protein syd-1)
- tbc-2 (PH domain-containing protein)
- toca-1 (Transducer of Cdc42-dependent actin assembly protein 1 homolog)
- toca-2 (Transducer of Cdc42-dependent actin assembly protein 2 homolog)
- unc-103 (Cyclic nucleotide-binding domain-containing protein;Potassium voltage-gated channel unc-103)
- unc-108 (Ras-related protein Rab-2)
- unc-11 (Phosphatidylinositol-binding clathrin assembly protein unc-11)
- unc-115 (Actin-binding lim zn-finger protein limatin involved in axon guidance)
- unc-13 (Phorbol ester/diacylglycerol-binding protein unc-13;Protein kinase C)
- unc-31 (Calcium-dependent secretion activator)
- unc-4 (Homeobox protein unc-4)
- unc-40 (Netrin receptor unc-40)
- unc-6 (Netrin unc-6)
- unc-73 (CRAL-TRIO domain-containing protein;DH domain-containing protein;Rho guanine nucleotide exchange factor 26;Triple functional domain protein)
- unc-77 (Sodium leak channel NALCN)
- vab-1 (Ephrin receptor 1)
- vang-1 (Vang-like protein)
- wrm-1 (Armadillo repeat-containing protein wrm-1)
- wsp-1 (CRIB domain-containing protein)
- Y54E10BR.2 (ADP-ribosylation factor-related protein 1)
- zen-4 (Kinesin-like protein)
